Organism: Gallus gallus
Source: Gene Ontology annotations
Aspect: molecular function
Evidence codes: IBA biological aspect of ancestor; IEA electronic annotation

Genes annotated directly: enables, IEA; IBA (4):
UNC5A UNC5B UNC5C UNC5D

GO term: netrin receptor activity
Combining with a netrin signal and transmitting the signal from one side of the membrane to the other to initiate a change in cell activity.
Identifier: GO:0005042
Parent terms: is a transmembrane signaling receptor activity
